Organism: Mus musculus
Source: Mouse Genome Informatics, Mammalian Phenotype annotations of single-gene genotypes
Further genes annotated only to more specific terms: 1159

Genes whose perturbation gives this phenotype (57):
- Kdm6b (KDM1 lysine (K)-specific demethylase 6B): Kdm6b<tm1Aki>/Kdm6b<tm1Aki> PMID:20729857
- Sirt1 (sirtuin 1): Sirt1<tm1Mcby>/Sirt1<tm1Mcby> PMID:28273169; Sirt1<tm2.1Mcby>/Sirt1<tm2.1Mcby> PMID:28273169
- l11Jus16: l11Jus16/l11Jus16 PMID:20511334
- Tsv (variable short tail): Tsv/Tsv
- avc2: avc2/avc2 PMID:20511334
- Cebpa (CCAAT/enhancer binding protein alpha): Cebpa<tm1.1Gonz>/Cebpa<tm1.1Gonz> PMID:9315660
- Ph (patch deletion region): Ph<3H>/Ph<3H>
- Tmem67 (transmembrane protein 67): Tmem67<tm1Dgen>/Tmem67<tm1Dgen> PMID:23283079
- Shh (sonic hedgehog signaling molecule): Shh<tm3(cre)Chg>/Shh<tm3(cre)Chg> PMID:20400693
- Unc79 (unc-79 homolog): Unc79<Lwt>/Unc79<Lwt> PMID:20714347
- Rps7 (ribosomal protein S7): Rps7<Zma>/Rps7<+> PMID:23382688
- Gja1 (gap junction protein, alpha 1): Gja1<tm1.1Gfi>/Gja1<tm1.1Gfi> PMID:16624854
- Rax (retina and anterior neural fold homeobox): Rax<tm1Mjam>/Rax<tm1Mjam> PMID:15789424; Rax<tm1Lwd>/Rax<tm1Lwd> PMID:15789424; Rax<tm1.2Lwd>/Rax<tm1.2Lwd> PMID:15789424
- Gba1 (glucosylceramidase beta 1): Gba1<tm1Nsb>/Gba1<tm1Nsb> PMID:1594045
- avc3: avc3/avc3 PMID:20511334
- Map3k12 (mitogen-activated protein kinase kinase kinase 12): Map3k12<tm1.2Adia>/Map3k12<tm1.2Adia> PMID:19287387
- pcp (polydactyly with cleft palate): pcp/pcp
- Rps21 (ribosomal protein S21): Rps21<em2Utr>/Rps21<+> PMID:33949947
- Elovl4 (ELOVL fatty acid elongase 4): Elovl4<tm1Kzh>/Elovl4<tm1Kzh> PMID:17304340; Elovl4<tm2Kzh>/Elovl4<tm2Kzh> PMID:17304340
- Notum (notum palmitoleoyl-protein carboxylesterase): Notum<em150Sinn>/Notum<em150Sinn> PMID:29428562
- Gli3 (GLI-Kruppel family member GLI3): Gli3<TgBR>/Gli3<TgBR> PMID:12112872
- Satb2 (special AT-rich sequence binding protein 2): Satb2<tm1(cre)Vit>/Satb2<tm1(cre)Vit> PMID:16960803
- Dlx5 (distal-less homeobox 5): Dlx5/Dlx6<tm1Levi>/Dlx5/Dlx6<tm1Levi> PMID:12434331
- Gata3 (GATA binding protein 3): Gata3<tm2Jeng>/Gata3<tm2Jeng> PMID:19934022
- Gli2 (GLI-Kruppel family member GLI2): Gli2<tm2.1Alj>/Gli2<tm2.1Alj> PMID:16914490
- Ift172 (intraflagellar transport 172): Ift172<avc1>/Ift172<avc1> PMID:20511334
- Mef2c (myocyte enhancer factor 2C): Mef2c<tm1.1Wtp>/Mef2c<tm1.1Wtp>
- Mesp2 (mesoderm posterior 2): Mesp2<tm12Ysa>/Mesp2<tm12Ysa> PMID:18849530
- Adam17 (a disintegrin and metallopeptidase domain 17): Adam17<tm1.1Bbl>/Adam17<tm1.1Bbl> PMID:25918388
- Arhgap35 (Rho GTPase activating protein 35): Arhgap35<tm2Jset>/Arhgap35<tm2Jset>
- Tbx18 (T-box18): Tbx18<tm1Sev>/Tbx18<tm1.1Sev> PMID:22992803
- Mks1 (MKS transition zone complex subunit 1): Mks1<avc6>/Mks1<avc6> PMID:20511334
- Hoxa3 (homeobox A3): Hoxa3<tm1Kth>/Hoxa3<tm1Kth> PMID:10688203
- Tfap2a (transcription factor AP-2, alpha): Tfap2a<tm1Will>/Tfap2a<tm2.1Will> PMID:25381013
- Igf1 (insulin-like growth factor 1): Igf1<tm1Ts>/Igf1<tm1Ts> PMID:8276243
- Foxm1 (forkhead box M1): Foxm1<tm1Cle>/Foxm1<tm1Cle> PMID:9843684
- Grin2b (glutamate receptor, ionotropic, NMDA2B (epsilon 2)): Grin2b<tm1.1(Grin2a)Bjha>/Grin2b<tm1.1(Grin2a)Bjha> PMID:22153375
- Sil1 (SIL1 nucleotide exchange factor): Sil1<wz>/Sil1<wz> PMID:16116427
- Kit (Kit proto-oncogene receptor tyrosine kinase): Kit<W-43J>/Kit<W-43J> PMID:7274658
- Pdgfrb (platelet derived growth factor receptor, beta polypeptide): Pdgfrb<tm10Sor>/Pdgfrb<tm10Sor> PMID:14624252
- Islr2 (immunoglobulin superfamily containing leucine-rich repeat 2): Islr2<tm1.1Ddg>/Islr2<tm1.1Ddg> PMID:19755105
- Nog (noggin): Nog<tm1Amc>/Nog<tm1Amc> PMID:16598734
- Ps (polysyndactyly): Ps/Ps PMID:4309830
- Ptcra (pre T cell antigen receptor alpha): pta/pta PMID:15548583
- Dnah11 (dynein, axonemal, heavy chain 11): Dnah11<avc4>/Dnah11<avc4> PMID:20511334
- Aby: Aby/Aby
- Dll1 (delta like canonical Notch ligand 1): Dll1<tm1Gos>/Dll1<tm2Gos> PMID:19144989
- Gem184: Gem184/Gem184
- Sox9 (SRY (sex determining region Y)-box 9): Sox9<tm1.2Ksec>/Sox9<+> PMID:36343245
- Casp9 (caspase 9): Casp9<tm1Flv>/Casp9<tm1Flv> PMID:15156583
- Lbr (lamin B receptor): Lbr<ic-2J>/Lbr<ic-2J> PMID:12490533; Lbr<ic-3J>/Lbr<ic-3J> PMID:12490533
- Atp6ap1 (ATPase, H+ transporting, lysosomal accessory protein 1): Atp6ap1<tm1Mhzh>/Atp6ap1<tm1Mhzh> PMID:22087256
- Oca2 (oculocutaneous albinism II): Oca2<p-46DfiOD>/Oca2<p-46DfiOD> PMID:8601493; Oca2<p-48PB>/Oca2<p-48PB> PMID:8601493
- Bpnt2 (3'(2'), 5'-bisphosphate nucleotidase 2): Bpnt2<Gt(KST245)Byg>/Bpnt2<Gt(KST245)Byg> PMID:18539921
- t (t-complex): t<w3>/t<w3> PMID:17247632
- Ror2 (receptor tyrosine kinase-like orphan receptor 2): Ror2<Y324C>/Ror2<Y324C> PMID:22216013
- Ptger4 (prostaglandin E receptor 4 (subtype EP4)): Ptger4<tm1.2Matb>/Ptger4<tm1.2Matb> PMID:15354288

Phenotype: perinatal lethality
death anytime within the perinatal period (Mus: E18.5 through postnatal day 1)
Identifier: MP:0002081
Synonyms: perinatal death; survival: perinatal lethality
Parent terms: is a lethality during fetal growth through weaning
Child terms with annotated genes: neonatal lethality (836); perinatal lethality, complete penetrance (762); perinatal lethality, incomplete penetrance (531)
